abnormal O-linked glycoprotein glycan structure
Schizosaccharomyces pombe, PomBase single-locus phenotype annotations

A phenotype in which the structure of an O-linked glycan moiety of a nascent or mature glycoprotein differs from wild type.

Identifier: FYPO:0006278
Parent terms: is a abnormal glycoprotein glycan structure

Genes whose perturbation gives this phenotype (1):
- gms1 (Golgi UDP-galactose transmembrane transporter Gms1): gms1delta (deletion, Chromatography) PMID:22988247
